Organism: Danio rerio
Source: Gene Ontology annotations
Aspect: biological process
Evidence codes: IBA biological aspect of ancestor

Genes annotated directly (3):
- syn1 (synapsin I): involved in, IBA
- syn2a (synapsin IIa): involved in, IBA
- syn2b (synapsin IIb): involved in, IBA

GO term: synaptic vesicle clustering
The process that results in grouping synaptic vesicles in presynaptic structures.
Identifier: GO:0097091
Parent terms: is a synaptic vesicle localization; part of synaptic vesicle cycle
